Organism: Sus scrofa
Source: Gene Ontology annotations
Aspect: biological process
Evidence codes: IEA electronic annotation

Genes annotated directly (1):
- NPR2 (natriuretic peptide receptor 2): involved in, IEA

GO term: vestibulocochlear nerve maturation
A developmental process, independent of morphogenetic (shape) change, that is required for the vestibulocochlear nerve to attain its fully functional state. This sensory nerve innervates the membranous labyrinth of the inner ear. The vestibular branch innervates the vestibular apparatus that senses head position changes relative to gravity. The auditory branch innervates the cochlear duct, which is connected to the three bony ossicles which transduce sound waves into fluid movement in the cochlea.
Identifier: GO:0021647
Parent terms: is a cranial nerve maturation; part of vestibulocochlear nerve development
